Relations of Homo sapiens CACUL1 in MSigDB transcription factor motif sets, through Pathway Commons

CACUL1 has its expression controlled by AHR; ARNT; BACH1; HNF4A; JUN; MAX; MYC; NRF1; SP1.